Takotsubo Cardiomyopathy
Homo sapiens, Rat Genome Database disease ontology annotations

A transient left ventricular apical dysfunction or ballooning accompanied by electrocardiographic (ECG) T wave inversions. This abnormality is associated with high levels of CATECHOLAMINES, either administered or endogenously secreted from a tumor or during extreme stress.

Identifier: DOID:9002399
Synonyms: Apical Ballooning Syndrome; Broken Heart Syndrome; Left Ventricular Apical Ballooning Syndrome; Stress Cardiomyopathy; Tako tsubo Cardiomyopathy; Tako-tsubo Syndrome
Parent terms: is a left ventricular failure
Evidence codes: ISO sequence orthology

Genes annotated directly (1):
- PPARGC1A (PPARG coactivator 1 alpha): ISO PMID:23271280
